# PMC3206266__F3

Organism: Homo sapiens
Source: Harmonizome dataset PFOCR Pathway Figure Associations 2023
Set type: pathway

Androgen biosynthesis in the prostate (Pathway Figure Optical Character Recognition, )

Genes (8):
- HSD17B6 (hydroxysteroid 17-beta dehydrogenase 6)
- SRD5A1 (steroid 5 alpha-reductase 1)
- CYP17A1 (cytochrome P450 family 17 subfamily A member 1)
- AKR1C3 (aldo-keto reductase family 1 member C3)
- HSD3B1 (hydroxy-delta-5-steroid dehydrogenase, 3 beta- and steroid delta-isomerase 1)
- AKR1C2 (aldo-keto reductase family 1 member C2)
- AKR1C1 (aldo-keto reductase family 1 member C1)
- CYP11A1 (cytochrome P450 family 11 subfamily A member 1)

Study: PMC3206266
Link: https://pfocr.wikipathways.org/figures/PMC3206266__F3.html
